Kallmann syndrome
Homo sapiens, Enrichr library Rare Diseases GeneRIF Gene Lists

Set type: genes associated with a disease
Resource: https://www.ncbi.nlm.nih.gov/gene/about-generif

Genes (41):
AMH ANOS1 AXL CCDC141 CHD7 FEZF1 FGF17 FGF2 FGF8 FGFR1 FGFR2 GNRH1 GNRHR HESX1 HS6ST1 IL17RD INSL3 KISS1 KISS1R KLB MIR9-2 MT-TC NDN NSMF PALM2AKAP2
PLXNA1 PRKAR2A PROK1 PROK2 PROKR1 PROKR2 PROP1 SEMA3A SEMA3E SEMA7A SNAPIN SOX10 STS TSHZ1 TUBB3 WDR11
